Human papillomavirus 152 early protein E2 (gene: E2)
Homo sapiens, Enrichr library Virus-Host PPI P-HIPSTer 2020

Set type: human proteins that interact, or are predicted to interact, with a virus or viral protein
Resource: http://phipster.org/

Genes (66):
APP ARHGEF4 ATM B2M BAG3 BRCA1 BRD4 BRDT CD8A CDK2 CSNK2A1 CTNNB1 DAZAP1 DYNLL1 EEF1D EGFR ELAVL1 EP300 ESR1 EZR FN1 GRB2 GSK3B HNRNPA0 HNRNPA2B1
HNRNPA3 HNRNPR HSP90AA1 ITGA4 LILRB1 LRRK2 MATR3 MSN NDUFA9 NPM1 NUCLEOLIN PABPC1 PFAS PRKAA1 PTBP1 RB1 RBL1 RBL2 RBM4 RPL23 RPS20 SFN SFPQ SRC SRSF3
STAT1 STAT3 SUMO2 TARS1 TRIB3 TRIM28 TTN UBD VARS1 VCAM1 YWHAB YWHAE YWHAG YWHAH YWHAQ YWHAZ
